# GO0051219 phosphoprotein binding

Organism: Homo sapiens
Source: miEAA, miRWalk GO mature

microRNAs (70):
hsa-let-7b-5p, hsa-let-7e-5p, hsa-miR-1-3p, hsa-miR-100-5p, hsa-miR-101-3p, hsa-miR-106a-5p, hsa-miR-106b-5p, hsa-miR-107, hsa-miR-124-3p, hsa-miR-125b-5p, hsa-miR-1271-5p, hsa-miR-128-3p, hsa-miR-1301-3p, hsa-miR-130b-3p, hsa-miR-132-3p, hsa-miR-144-3p, hsa-miR-148b-3p, hsa-miR-149-5p, hsa-miR-153-3p, hsa-miR-155-5p, hsa-miR-16-5p, hsa-miR-17-5p, hsa-miR-181b-5p, hsa-miR-182-5p, hsa-miR-186-5p,
hsa-miR-18a-3p, hsa-miR-18a-5p, hsa-miR-1914-3p, hsa-miR-192-5p, hsa-miR-197-3p, hsa-miR-199a-3p, hsa-miR-200c-3p, hsa-miR-20a-5p, hsa-miR-21-5p, hsa-miR-212-3p, hsa-miR-215-5p, hsa-miR-221-3p, hsa-miR-222-3p, hsa-miR-23a-3p, hsa-miR-23b-3p, hsa-miR-26a-5p, hsa-miR-26b-5p, hsa-miR-30a-3p, hsa-miR-30a-5p, hsa-miR-30e-3p, hsa-miR-320a-3p, hsa-miR-328-3p, hsa-miR-335-5p, hsa-miR-342-3p, hsa-miR-34a-5p,
hsa-miR-375-3p, hsa-miR-378a-5p, hsa-miR-423-3p, hsa-miR-423-5p, hsa-miR-484, hsa-miR-615-3p, hsa-miR-657, hsa-miR-675-5p, hsa-miR-7-5p, hsa-miR-744-3p, hsa-miR-744-5p, hsa-miR-760, hsa-miR-877-3p, hsa-miR-9-5p, hsa-miR-92a-3p, hsa-miR-92b-3p, hsa-miR-93-5p, hsa-miR-99a-5p, hsa-miR-99b-3p, hsa-miR-99b-5p
